TMEM161A
Homo sapiens, miEAA, NPInter mature

microRNAs (10):
- hsa-miR-2278
- hsa-miR-1915-3p
- hsa-miR-4304
- hsa-miR-548c-3p
- hsa-miR-449b-3p
- hsa-miR-371a-3p
- hsa-miR-490-3p
- hsa-miR-299-3p
- hsa-miR-619-3p
- hsa-miR-221-3p
